Transcription factor: L3MBTL1 (L3MBTL histone methyl-lysine binding protein 1)
Species: Homo sapiens
Database: ChEA3 tissue library, endocrine glands
Content: genes co-expressed with the factor in samples of this tissue

Co-expressed genes (300):
GOLGA2P5, HNRNPA1P4, HNRNPA1P39, HERC2P3, RPL23AP65, EEF1GP2, RP11-12M9.4, LIAS, BMS1P2, SLC19A3, PIGL, ZNF605, CATSPER2, CTD-2287O16.1, CYP46A1, AC018735.1, JMY, UVSSA, ACVR2A, TSSC2, LATS1, KLC4, KIF6, INSL6, SPATA6L,
CCDC142, RP11-192H23.4, TIMM9, FSCN3, ZNF701, ALS2, CH17-472G23.2, KRABD4, RP11-33B1.1, ACTG1P9, RPL3P7, MTND5P12, VPS50, RP11-453N18.1, RSU1P2, RP4-765C7.2, CTD-2554C21.2, PFN1P2, AC004813.1, FAM153B, MYL12BP2, KCP, WDR27, ACBD7, TAC4,
C8orf44, SAMD3, CAPS2, HELB, CTC-484M2.1, RNF181, ASPA, AC093106.4, AC017083.2, CDKL3, CXXC4, RHEX, AC005480.1, ZNF274, RPL21P129, GMFG, RP11-734J24.1, ZNF418, N4BP2L1, DCAF4L1, MTRNR2L5, FUT2BP, RP11-389O22.5, RP11-619A10.1, ANHX,
CATSPER2P1, MBTD1, GYG2P1, OSGEP, CDK10, AC009362.2, RP11-115L11.1, CTD-2073O6.1, LDHBP1, UGT2A1, GRK7, TIGD1, GALNT16, RPL26P35, RPL23AP71, MKRN3, TUBB8P7, RPL15P20, TTC16, RP11-34P1.2, HNRNPA1P22, RP11-420H19.3, C21orf58, NOXRED1, ZIK1P1,
RPS27P23, RP11-529H20.3, ANKLE1, AC025750.5, RGPD6, RP4-570O12.2, RPL5P10, ANKRD36, EIF3LP2, RP11-118H4.1, EEF1A1P22, RP1-228P16.7, RP11-359H3.1, ACTG1P20, RP11-25H11.1, USP50, FAM161B, RP11-3L10.3, ACTG1P14, SSTR2, IGBP1P1, ARHGDIG, RP11-175B9.3, HTR1D, PDE4B,
ADAMTSL4, PABPC1P4, RP11-96L14.7, WHAMMP3, TMCO2, TMEM18, AC008065.1, RPL12P10, RP11-481K16.2, LY75-CD302, GTF2IP20, FMO9P, RPS4XP13, TSPAN19, CTB-63M22.1, TUBAP2, RP11-472B18.1, MTND2P9, PLSCR5, ACTBP14, ZNF710, AC010492.5, AC096649.1, RP11-1166P10.7, SACK1C,
RP11-959F10.5, CTD-2015H6.2, ORC2, MAP4K2, ADAM5, RPL12P25, ZNF969P, INTU, MUTYH, POTEI, SCLT1, CYTH4, HNRNPA1P6, RPL36P2, ODAD1, RP11-390K5.1, BLNK, RP11-3K16.1, SNX29P1, NPAP1P2, FASLG, ZFAND2B, AC012501.3, ZNG1A, PYHIN1,
RP11-705C15.2, SH2D6, ACAP1, NBEAL1, HNRNPA1P38, RP11-33O4.2, LDHC, PTCHD1, ATXN7L1, ANKRD37, RP4-635E18.9, TPTEP1, ZNF662, LAT2, JMJD4, PGM5P2, LAX1, CD48, RP11-288H12.3, AC079250.1, RPS3P6, EEF1A1P24, AP000687.1, ANKRD20A19P, LRRC37A6P,
ABI3, PARP15, THUMPD3, RP11-23E10.4, IFI27L2, NOSIP, TECRL, TMEM42, AP000350.10, OTOA, RP11-298I3.5, ABRAXAS1, FGF13, HERC2P4, CCT6P2, RPL23AP35, NPHP1, ADAMTS16, RPL23AP43, AL358852.1, NEGR1, FRG2C, LY6G5C, ACTBP8, HLA-L,
BBS5, RP11-7F17.1, CH17-60O17.11, IGHVII-44-2D, EXOC3L2, VENTXP4, ARL17A, AC010677.5, RBM5, CLXN, PIWIL3, BAZ2B, MYLK3, RP11-435F13.2, RPS4XP6, FAM9B, DNALI1, RP11-551L14.4, CCDC169, RWDD3, RP11-1023L17.1, FAM13C, CCDC144A, TDRD1, ZNF593,
MTCO1P22, CTD-2086L14.1, USP49, RAD51B, LDB1, ERN2, NT5C3B, PM20D2, CPM, RP5-859M6.1, NPIPA7, NAP1L1P1, RPL5P17, SNRPE, CSF2RA, FAM117A, ZNF891, RPL8P2, AC004980.9, SELENOWP1, CFHR1, STX18, FBXW4P1, UGT3A1, GABRE,
DNAAF9, GSTM2, TRMT13, KNG1, RP11-244E17.1, ACOT11, DGKE, AP002381.2, PMS2P4, ZDHHC8BP, PTMAP2, SPOP, POTEG, FAM228B, LY86, AC007326.1, ANKRD20A5P, ZNF33B, CTD-3105H18.18, MRPL19, TUT4, HLA-J, SYN3, AL353662.1, AKAP5
